axon initial segment
Sus scrofa, Gene Ontology annotations

Portion of the axon proximal to the neuronal cell body, at the level of the axon hillock. The action potentials that propagate along the axon are generated at the level of this initial segment.

Identifier: GO:0043194
Synonyms: initial segment
Parent terms: is a cellular anatomical structure; part of main axon
Aspect: cellular component
Evidence codes: IBA biological aspect of ancestor; IEA electronic annotation

Genes annotated directly (2):
- KCNQ3 (potassium voltage-gated channel subfamily Q member 3): is active in, IBA | located in, IEA
- NAV1 (neuron navigator 1): is active in, IBA

Genes annotated directly: located in, IEA (5):
- ANK3 (ankyrin 3)
- MAP1A (microtubule associated protein 1A)
- MAP2 (microtubule associated protein 2)
- SPTBN4 (spectrin beta, non-erythrocytic 4)
- TRIM46 (tripartite motif containing 46)

Genes annotated directly: is active in, IEA (4):
DLG2 CNTN2 KCNA4 KCNA1
